# acetyl-CoA carboxylase complex

Organism: Homo sapiens
Source: Enrichr library Jensen COMPARTMENTS
Set type: proteins located in a subcellular compartment
Resource: http://compartments.jensenlab.org/

Genes (122):
- ADIPOR1 (adiponectin receptor 1)
- MLXIPL (MLX interacting protein like)
- SIRT5 (sirtuin 5)
- PPARGC1A (PPARG coactivator 1 alpha)
- CLC (Charcot-Leyden crystal galectin)
- AWAT1 (acyl-CoA wax alcohol acyltransferase 1)
- ACLY (ATP citrate lyase)
- HDLBP (high density lipoprotein binding protein)
- MCCC1 (methylcrotonyl-CoA carboxylase subunit 1)
- CD36 (CD36 molecule (CD36 blood group))
- NKX2-1 (NK2 homeobox 1)
- CPT1C (carnitine palmitoyltransferase 1C)
- TCF3 (transcription factor 3)
- KLB (klotho beta)
- ALS2 (alsin Rho guanine nucleotide exchange factor ALS2)
- A1CF (APOBEC1 complementation factor)
- BSX (brain specific homeobox)
- SLC27A6 (solute carrier family 27 member 6)
- HTR1E (5-hydroxytryptamine receptor 1E)
- FARSA (phenylalanyl-tRNA synthetase subunit alpha)
- GALP (galanin like peptide)
- KANK2 (KN motif and ankyrin repeat domains 2)
- FOXO3 (forkhead box O3)
- PCCB (propionyl-CoA carboxylase subunit beta)
- BTG3 (BTG anti-proliferation factor 3)
- CPT1A (carnitine palmitoyltransferase 1A)
- SCD (stearoyl-CoA desaturase)
- SLC2A4 (solute carrier family 2 member 4)
- S100A7 (S100 calcium binding protein A7)
- LEP (leptin)
- INS (insulin)
- UCP2 (uncoupling protein 2)
- LIPE (lipase E, hormone sensitive type)
- HIC1 (HIC ZBTB transcriptional repressor 1)
- LPL (lipoprotein lipase)
- MYBPH (myosin binding protein H)
- NUP93 (nucleoporin 93)
- PPRC1 (PPARG related coactivator 1)
- COASY (Coenzyme A synthase)
- DNASE1L3 (deoxyribonuclease 1L3)
- SLC25A1 (solute carrier family 25 member 1)
- THRSP (thyroid hormone responsive)
- ACSF3 (acyl-CoA synthetase family member 3)
- HMGCR (3-hydroxy-3-methylglutaryl-CoA reductase)
- GOT2 (glutamic-oxaloacetic transaminase 2)
- BCL2A1 (BCL2 related protein A1)
- FASN (fatty acid synthase)
- DCLRE1C (DNA cross-link repair 1C)
- FOXO1 (forkhead box O1)
- ADIPOQ (adiponectin, C1Q and collagen domain containing)
- CLIC1 (CLIC family member 1)
- MATK (megakaryocyte-associated tyrosine kinase)
- ACACB (acetyl-CoA carboxylase beta)
- SIRT7 (sirtuin 7)
- ASPA (aspartoacylase)
- AKT1 (AKT serine/threonine kinase 1)
- DBI (diazepam binding inhibitor, acyl-CoA binding protein)
- CTSB (cathepsin B)
- PC (pyruvate carboxylase)
- SLC2A1 (solute carrier family 2 member 1)
- ALB (albumin)
- PTCHD3 (patched domain containing 3 (gene/pseudogene))
- NUP133 (nucleoporin 133)
- MARK4 (microtubule affinity regulating kinase 4)
- GPC3 (glypican 3)
- STH (saitohin)
- SLC27A1 (solute carrier family 27 member 1)
- APOB (apolipoprotein B)
- SLC27A2 (solute carrier family 27 member 2)
- SIRT1 (sirtuin 1)
- CIDEA (cell death inducing DFFA like effector a)
- GHRL (ghrelin and obestatin prepropeptide)
- SIRT6 (sirtuin 6)
- ATIC (5-aminoimidazole-4-carboxamide ribonucleotide formyltransferase/IMP cyclohydrolase)
- ACSS2 (acyl-CoA synthetase short chain family member 2)
- MAPKAP1 (MAPK associated protein 1)
- PLIN2 (perilipin 2)
- MTTP (microsomal triglyceride transfer protein)
- SIDT2 (SID1 transmembrane family member 2)
- ELOVL6 (ELOVL fatty acid elongase 6)
- RETREG1 (reticulophagy regulator 1)
- S100A2 (S100 calcium binding protein A2)
- ACACA (acetyl-CoA carboxylase alpha)
- PLIN1 (perilipin 1)
- NUP85 (nucleoporin 85)
- ALMS1 (ALMS1 centrosome and basal body associated protein)
- PPARG (peroxisome proliferator activated receptor gamma)
- C1QTNF1 (C1q and TNF related 1)
- PPARA (peroxisome proliferator activated receptor alpha)
- ADIPOR2 (adiponectin receptor 2)
- DGAT1 (diacylglycerol O-acyltransferase 1)
- SIRT4 (sirtuin 4)
- CEBPA (CCAAT enhancer binding protein alpha)
- GPR83 (G protein-coupled receptor 83)
- FABP4 (fatty acid binding protein 4)
- DGAT2 (diacylglycerol O-acyltransferase 2)
- VIL1 (villin 1)
- PGLYRP2 (peptidoglycan recognition protein 2)
- RPS6KB1 (ribosomal protein S6 kinase B1)
- LDHA (lactate dehydrogenase A)
- FAS-AS1 (FAS antisense RNA 1)
- STK11 (serine/threonine kinase 11)
- MLYCD (malonyl-CoA decarboxylase)
- CLYBL (citramalyl-CoA lyase)
- NRF1 (nuclear respiratory factor 1)
- ACAP3 (ArfGAP with coiled-coil, ankyrin repeat and PH domains 3)
- SLC27A4 (solute carrier family 27 member 4)
- AGRP (agouti related neuropeptide)
- INSIG1 (insulin induced gene 1)
- PFAS (phosphoribosylformylglycinamidine synthase)
- PNPLA2 (patatin like domain 2, triacylglycerol lipase)
- WNT5A (Wnt family member 5A)
- APP (amyloid beta precursor protein)
- CPT2 (carnitine palmitoyltransferase 2)
- NPY (neuropeptide Y)
- FABP1 (fatty acid binding protein 1)
- GPT2 (glutamic--pyruvic transaminase 2)
- SREBF1 (sterol regulatory element binding transcription factor 1)
- UCP3 (uncoupling protein 3)
- SBDS (SBDS ribosome maturation factor)
- DECR1 (2,4-dienoyl-CoA reductase 1)
- MTOR (mechanistic target of rapamycin kinase)
